Organism: Homo sapiens
Source: Probes & Drugs

Targets (7):
- FFP: biochemical pActivity 5.7
- HPGD (15-hydroxyprostaglandin dehydrogenase): biochemical pActivity 4.75
- TGR: biochemical pActivity 5.0
- FBXO3 (F-box protein 3): biochemical pActivity 5.95
- KDM4E (lysine demethylase 4E): biochemical pActivity 4.9
- MAPT (microtubule associated protein tau): biochemical pActivity 4.75
- ALDH1A1 (aldehyde dehydrogenase 1 family member A1): biochemical pActivity 5.0

Compound: WAY-331416
